ABplapppapa
Caenorhabditis elegans, Alliance of Genome Resources curated wild-type expression

embryonic cell

Identifier: WBbt:0006208
Parent terms: is a apoptotic cell; is a embryonic cell

Genes expressed here (4):
- egl-18 (Putative transcription factor egl-18): (Nematoda Life Stage, in situ reporter) PMID:11532911
- elt-6 (Transcription factor elt-6): (Nematoda Life Stage, in situ reporter) PMID:11532911
- hlh-14 (Helix-loop-helix protein 14): (Nematoda Life Stage, in situ reporter) PMID:14627726
- ten-1 (EGF-like domain-containing protein;Teneurin-1;Tox-GHH domain-containing protein): (Nematoda Life Stage, in situ reporter) PMID:15936327
